Organism: Macaca mulatta
Source: Gene Ontology annotations
Aspect: biological process
Evidence codes: IBA biological aspect of ancestor; IEA electronic annotation

Genes annotated directly (1):
- LPAR5 (lysophosphatidic acid receptor 5): involved in, IBA

Genes annotated directly: involved in, IEA (7):
- AKT1 (AKT serine/threonine kinase 1)
- SCN11A (sodium voltage-gated channel alpha subunit 11)
- MTOR (mechanistic target of rapamycin kinase)
- SCN3A (sodium voltage-gated channel alpha subunit 3)
- SLC45A4 (solute carrier family 45 member 4)
- SCN10A (sodium voltage-gated channel alpha subunit 10)
- THBS4 (thrombospondin 4)

GO term: behavioral response to pain
Any process that results in a change in the behavior of an organism as a result of a pain stimulus. Pain stimuli cause activation of nociceptors, peripheral receptors for pain, include receptors which are sensitive to painful mechanical stimuli, extreme heat or cold, and chemical stimuli.
Identifier: GO:0048266
Synonyms: behavioural response to pain
Parent terms: is a behavior; is a response to pain
Child terms with annotated genes: behavioral response to chemical pain (1)
